Organism: Caenorhabditis elegans
Source: WormEnrichr library Coexpression Predicted GO Biological Process 2018
Set type: genes predicted for the term from their co-expression with genes already linked to it

Genes (39):
- inx-22 (Innexin)
- cyk-4 (Rac GTPase-activating protein 1)
- zen-4 (Kinesin-like protein)
- snpc-1.2 (SNAPc (Small Nuclear RNA Activating Complex) homolog)
- mex-6 (Zinc finger protein mex-6)
- chk-1 (Serine/threonine-protein kinase chk-1)
- icp-1 (Inner centromere protein ARK-binding domain-containing protein)
- air-1 (Aurora kinase)
- mcm-10 (Protein MCM10 homolog)
- gld-3 (Defective in germ line development protein 3)
- cdk-1 (Cyclin-dependent kinase 1)
- act-2 (Actin-2)
- orc-1 (Origin recognition complex subunit 1)
- F52B5.2 (Protein kinase domain-containing protein)
- exo-3 (DNA-(apurinic or apyrimidinic site) endonuclease;exodeoxyribonuclease III)
- nasp-2 (Tetratricopeptide SHNi-TPR domain-containing protein)
- cpb-3 (Cytoplasmic polyadenylation element-binding protein 3)
- plk-1 (Serine/threonine-protein kinase plk-1)
- wee-1.3 (Membrane-associated tyrosine- and threonine-specific cdc2-inhibitory kinase wee-1.3)
- rfc-3 (Replication factor C subunit 3)
- cpna-3 (VWFA domain-containing protein)
- tbp-1 (TATA-box-binding protein)
- puf-6 (Pumilio domain-containing protein 6)
- rad-51 (DNA repair protein RAD51 homolog)
- mre-11 (Double-strand break repair protein mre-11)
- tdpt-1 (5'-tyrosyl-DNA phosphodiesterase)
- pos-1 (RNA-binding protein pos-1)
- mcm-7 (DNA replication licensing factor MCM7)
- ari-1.4 (Ariadne domain-containing protein;RBR-type E3 ubiquitin transferase)
- pig-1 (Maternal embryonic leucine zipper kinase)
- cdc-25.1 (M-phase inducer phosphatase cdc-25.1)
- lin-54 (CRC domain-containing protein;Protein lin-54)
- mes-4 (Histone-lysine N-methyltransferase mes-4)
- let-49 (Mediator of RNA polymerase II transcription subunit 7)
- scc-1 (Sister chromatid cohesion protein 1)
- fem-3 (Sex-determination protein fem-3)
- mex-5 (Zinc finger protein mex-5)
- dscc-1 (Sister chromatid cohesion protein DCC1)
- sun-1 (Sun domain-containing protein 1)

Gene set: regulation of cyclin-dependent protein kinase activity (GO:1904029)
